Organism: Rattus norvegicus
Source: miEAA, GO Annotations indirect mature

microRNAs (2):
- rno-miR-206-3p
- rno-miR-433-3p

microRNA set: positive regulation of chemokine-mediated signaling pathway (GO:0070101)
